Gene set: hsa-miR-4747-5p
Species: Homo sapiens
Database: Harmonizome dataset TargetScan Predicted Conserved microRNA Targets
Link: http://www.targetscan.org/cgi-bin/targetscan/vert_70/targetscan.cgi?mirg=hsa-miR-4747-5p
Set type: microRNA
Association: target gene-microRNA associations predicted using conserved miRNA seed sequences
Measurement: association by computational motif search

Genes (426):
ADRB3, UBR2, METTL13, EPHA5, SMIM7, TMEM87A, CFAP70, INSYN2B, BRD4, CELA1, LRRC10, HNRNPC, GRIN2D, SHMT1, NFKB2, NTRK2, SLC17A7, RDH12, KCNG3, NRIP3, NAA11, ODF1, MAST4, DENND2B, AAMP,
SHISA7, SHROOM4, SUCO, DOK4, SENP3, LYZL6, MMP15, KREMEN1, HS3ST4, PKNOX2, DHODH, GSDMA, GFI1, PEA15, DSTYK, TIMM10, UBAP1, MED27, DEDD2, WDR82, HDAC1, NPSR1, CFAP263, CSNK1G1, MYO9A,
SRF, SUPT4H1, TMEM8B, MYO1C, EIF4EBP2, PLEKHB1, GAL3ST3, LRIT2, CFL1, ZFYVE26, RETREG2, DLG2, CELSR2, FBRS, SERPINH1, PLEKHS1, PA2G4, FOSL2, NCALD, TLCD3B, PTPN5, OTUD5, UBTF, HOXC13, KAT7,
BLCAP, CEACAM1, TENT4A, MCCC2, GLYR1, SNPH, ATXN7L3, PAXX, CHRDL1, ISOC2, TSPAN6, KDM6B, PIN4, CDK5R1, CACNA1E, MANEAL, MSRB1, NAV1, CACNB3, SZRD1, RPRD1B, ABLIM2, BTG2, SERF2, CIAO1,
MBD6, SUSD6, TRIM32, HIC2, LCN15, PKHD1L1, LIMD2, SNAP29, FBXO11, RNF103-CHMP3, PATL1, STIM1, SYP, SLC16A9, NADK2, CHMP3, SPRY4, AAR2, IPO8, CIB2, TRPV6, RBBP5, MC2R, TMEM127, SYNPO,
RANBP10, SMARCC2, GRB10, HSF5, KPNA6, STX7, SRRM4, LINC03122, SLC25A22, DENND5B, SLC7A14, FKBP15, PEDS1, TBKBP1, DDHD2, PTPRD, TMEM35A, VDR, BCAS3, C22orf39, CLDN1, RAPGEF2, UMPS, SKI, ATP2B4,
TTLL5, SMC1A, PLSCR3, TMEM151A, CYP2B6, ATP1B2, TMEM26, SPINT2, NMNAT2, PTPN9, NKX3-1, HOXB8, NIPSNAP1, FIGNL2, NDST1, ZNRF1, NRF1, CTNND1, RHOC, AP1M1, ANKRD13B, ARAP1, SLC49A4, SCAMP5, DDX27,
SLC4A1, BMP7, NOVA1, GALNT17, ARNT, MLH3, NRXN3, SMDT1, PSKH1, WSCD2, RNF8, SYT11, SURF4, EFR3B, RNF144B, TRIM46, FXR2, HAP1, POGZ, PGAP2, GNL1, LMO4, EGR3, PRR13, EMX1,
CAMKK1, KATNAL1, ATP1B4, NKX6-3, CHTF8, EFNB3, SRSF1, LARP4, NHEJ1, MOB3C, TSKU, TCF19, RPS10-NUDT3, VAMP1, RBM14, RHO, NUDT3, RPH3A, MATCAP1, ZFP3, PEX10, MECR, KCNK3, HSPA12A, HYOU1,
BEGAIN, LEPR, STIP1, ARRB2, RBBP4, PPARGC1B, MMS22L, CHD3, TM9SF3, PRADC1, KCMF1, MPPED2, C20orf202, DESI1, GAS7, SLC9A5, TNPO2, ADCY9, ADD2, FKBP5, ANTXR2, GLG1, ZNF385A, DTX3, MARK4,
KCTD2, NCKIPSD, WDTC1, DMWD, PRCD, SLC4A8, USF1, FAM219A, ANGEL1, ELMO2, SHC1, DSEL, CLASP2, CORO2B, SLC28A3, CRTC2, KCNJ14, LPAR5, COTL1, MEGF8, EGLN2, NPEPPS, ZNF853, ACP2, KDM5C,
ADRA2C, R3HDM2, EFNA5, CDIPT, PDE4A, SCNN1A, YTHDC1, PRPF40A, FBLIM1, MYO18A, SBNO1, CLTC, LINC01600, MARVELD1, PDK2, PPP1R12C, KDM7A, ISLR2, PHF21A, PLCD3, PIK3C2B, ZMYND11, INO80D, APH1A, IRAG1,
ABI2, FBXO41, DENND1A, SCGB3A1, MAPK1, SYT6, CRK, LARP1, LMX1B, SLC7A8, PPIL6, TBX6, REEP4, AGO1, TRPC4AP, SMG5, SEZ6, DPP9, OPA3, SETD1B, SCARF2, KCNIP2, FAM216B, IL2RA, ITGB8,
EFNA3, EFNB1, LMX1A, WNT5A, AMMECR1, SLC32A1, TOMM40, GMEB2, ZKSCAN8, GDAP1L1, APBA1, SAMD4B, KLHDC3, CYB561D1, SEMA6C, NECAB1, CSDC2, FGF7, PRIMA1, RNF44, PERP, MICALL1, SIAH3, IER2, MARK2,
ONECUT2, ELL2, ANKRD52, BRWD3, SEMA7A, SMIM43, HNRNPUL1, TRIM66, MAPRE3, MIEF1, CADM4, CCND2, ARHGEF26, RASL10B, BEND3, NAV2, PLCB3, SBK1, NSD1, GRIN1, PRR3, MTHFR, CHD5, GATA4, PDXP,
PDGFRB, SLC39A9, ZNF618, PSME3, FAM227A, MAF, RIMOC1, IMPDH1, HNRNPU, DCUN1D5, EXTL3, ADAM11, RRP15, EXOC8, SLC16A14, FMN1, ILRUN, ARF3, STEAP4, HIPK2, IGSF9B, CCDC97, NFIA, ATXN7L3B, RNF40,
SLC12A5, CRTAP, WIPF2, SPTB, CDHR3, SLC5A3, MLLT6, ZBTB47, MIDEAS, MYO5A, KPNA4, FRS2, SYNCRIP, EHF, AAK1, ARID3B, CUX1, MEX3A, VAX1, NOL4L, BAZ2A, IGF2BP1, LRP6, ERC1, ARL3,
FAM168B
